Organism: Mus musculus
Source: TransmiR v3, ChIP-seq

Level 1: binding at a predicted promoter (336):
mmu-mir-101c, mmu-mir-107, mmu-mir-10a, mmu-mir-12178, mmu-mir-12180, mmu-mir-12181, mmu-mir-12187, mmu-mir-12188, mmu-mir-12191, mmu-mir-12193, mmu-mir-12194, mmu-mir-12197, mmu-mir-12200, mmu-mir-12201, mmu-mir-12203, mmu-mir-12205, mmu-mir-12206, mmu-mir-1231, mmu-mir-124-2, mmu-mir-124b, mmu-mir-126a, mmu-mir-1271, mmu-mir-128-1, mmu-mir-128-2, mmu-mir-129b,
mmu-mir-133a-2, mmu-mir-137, mmu-mir-138-2, mmu-mir-142a, mmu-mir-142b, mmu-mir-144, mmu-mir-146b, mmu-mir-152, mmu-mir-153, mmu-mir-15a, mmu-mir-15b, mmu-mir-16-1, mmu-mir-16-2, mmu-mir-17, mmu-mir-187, mmu-mir-18a, mmu-mir-1901, mmu-mir-1905, mmu-mir-1907, mmu-mir-1932, mmu-mir-1933, mmu-mir-1941, mmu-mir-1943, mmu-mir-1945, mmu-mir-1946b,
mmu-mir-1947, mmu-mir-1953, mmu-mir-195a, mmu-mir-1966, mmu-mir-196b, mmu-mir-1970b, mmu-mir-1970c, mmu-mir-1981, mmu-mir-19a, mmu-mir-19b-1, mmu-mir-1a-1, mmu-mir-1b, mmu-mir-203b, mmu-mir-204, mmu-mir-20a, mmu-mir-210, mmu-mir-21a, mmu-mir-21c, mmu-mir-22, mmu-mir-26b, mmu-mir-2861, mmu-mir-297a-2, mmu-mir-297a-3, mmu-mir-297a-4, mmu-mir-297b,
mmu-mir-297c, mmu-mir-301a, mmu-mir-3057, mmu-mir-3058, mmu-mir-3060, mmu-mir-3063, mmu-mir-3065, mmu-mir-3077, mmu-mir-3079, mmu-mir-3083b, mmu-mir-3084-2, mmu-mir-3086, mmu-mir-3087, mmu-mir-3089, mmu-mir-30c-1, mmu-mir-30e, mmu-mir-3104, mmu-mir-3105, mmu-mir-32, mmu-mir-322, mmu-mir-326, mmu-mir-330, mmu-mir-335, mmu-mir-342, mmu-mir-3471-1,
mmu-mir-3473c, mmu-mir-34b, mmu-mir-34c, mmu-mir-350, mmu-mir-351, mmu-mir-383, mmu-mir-3960, mmu-mir-3968, mmu-mir-451a, mmu-mir-455, mmu-mir-466a, mmu-mir-466b-1, mmu-mir-466b-2, mmu-mir-466b-3, mmu-mir-466b-4, mmu-mir-466b-5, mmu-mir-466b-6, mmu-mir-466b-7, mmu-mir-466b-8, mmu-mir-466c-1, mmu-mir-466c-2, mmu-mir-466c-3, mmu-mir-466d, mmu-mir-466e, mmu-mir-466f-1,
mmu-mir-466f-2, mmu-mir-466f-3, mmu-mir-466g, mmu-mir-466h, mmu-mir-466l, mmu-mir-466m, mmu-mir-466n, mmu-mir-466o, mmu-mir-466p, mmu-mir-467a-1, mmu-mir-467a-10, mmu-mir-467a-2, mmu-mir-467a-3, mmu-mir-467a-4, mmu-mir-467a-5, mmu-mir-467a-6, mmu-mir-467a-7, mmu-mir-467a-8, mmu-mir-467a-9, mmu-mir-467b, mmu-mir-467c, mmu-mir-467d, mmu-mir-467e, mmu-mir-483, mmu-mir-486a,
mmu-mir-488, mmu-mir-491, mmu-mir-497a, mmu-mir-497b, mmu-mir-503, mmu-mir-504, mmu-mir-5103, mmu-mir-5104b, mmu-mir-5106, mmu-mir-5113, mmu-mir-5114, mmu-mir-5119, mmu-mir-5124a, mmu-mir-5125, mmu-mir-5126, mmu-mir-5129, mmu-mir-5132, mmu-mir-5133, mmu-mir-5135, mmu-mir-5615-1, mmu-mir-5615-2, mmu-mir-5618, mmu-mir-5620, mmu-mir-5623, mmu-mir-5627,
mmu-mir-568, mmu-mir-615, mmu-mir-6236, mmu-mir-6241, mmu-mir-6335, mmu-mir-6337, mmu-mir-6353, mmu-mir-6368, mmu-mir-6369, mmu-mir-6374, mmu-mir-6376, mmu-mir-6385, mmu-mir-6387, mmu-mir-6539, mmu-mir-6546, mmu-mir-669a-1, mmu-mir-669a-10, mmu-mir-669a-11, mmu-mir-669a-12, mmu-mir-669a-2, mmu-mir-669a-3, mmu-mir-669a-4, mmu-mir-669a-5, mmu-mir-669a-6, mmu-mir-669a-7,
mmu-mir-669a-8, mmu-mir-669a-9, mmu-mir-669b, mmu-mir-669c, mmu-mir-669d, mmu-mir-669d-2, mmu-mir-669e, mmu-mir-669f, mmu-mir-669g, mmu-mir-669h, mmu-mir-669i, mmu-mir-669j, mmu-mir-669k, mmu-mir-669l, mmu-mir-669m-1, mmu-mir-669m-2, mmu-mir-669o, mmu-mir-669p-1, mmu-mir-669p-2, mmu-mir-6769b, mmu-mir-688, mmu-mir-6896, mmu-mir-6898, mmu-mir-6899, mmu-mir-690,
mmu-mir-6900, mmu-mir-6913, mmu-mir-6914, mmu-mir-6915, mmu-mir-6916, mmu-mir-692-2, mmu-mir-692-3, mmu-mir-6921, mmu-mir-6922, mmu-mir-6925, mmu-mir-6926, mmu-mir-6927, mmu-mir-6929, mmu-mir-6930, mmu-mir-6934, mmu-mir-6935, mmu-mir-6941, mmu-mir-6944, mmu-mir-6945, mmu-mir-695, mmu-mir-6953, mmu-mir-6956, mmu-mir-6959, mmu-mir-6975, mmu-mir-6976,
mmu-mir-6977, mmu-mir-6980, mmu-mir-6981, mmu-mir-6990, mmu-mir-6991, mmu-mir-6993, mmu-mir-6994, mmu-mir-6996, mmu-mir-6999, mmu-mir-700, mmu-mir-7000, mmu-mir-7003, mmu-mir-7008, mmu-mir-7011, mmu-mir-7015, mmu-mir-7021, mmu-mir-7025, mmu-mir-7026, mmu-mir-7027, mmu-mir-7031, mmu-mir-7036a, mmu-mir-7038, mmu-mir-7040, mmu-mir-7041, mmu-mir-7042,
mmu-mir-7045, mmu-mir-7046, mmu-mir-7047, mmu-mir-7048, mmu-mir-705, mmu-mir-7052, mmu-mir-7059, mmu-mir-706, mmu-mir-7061, mmu-mir-7065, mmu-mir-707, mmu-mir-7075, mmu-mir-7077, mmu-mir-7078, mmu-mir-7079, mmu-mir-7085, mmu-mir-7087, mmu-mir-7088, mmu-mir-7089, mmu-mir-709, mmu-mir-7091, mmu-mir-7093, mmu-mir-718, mmu-mir-7212, mmu-mir-7213,
mmu-mir-7224, mmu-mir-7227, mmu-mir-7229, mmu-mir-7239, mmu-mir-7240, mmu-mir-7578, mmu-mir-7647, mmu-mir-7648, mmu-mir-7655, mmu-mir-7657, mmu-mir-7658, mmu-mir-7662, mmu-mir-7666, mmu-mir-7671, mmu-mir-7672, mmu-mir-7673, mmu-mir-7687, mmu-mir-804, mmu-mir-8094, mmu-mir-8099-1, mmu-mir-8105, mmu-mir-8107, mmu-mir-8108, mmu-mir-8109, mmu-mir-8110,
mmu-mir-8111, mmu-mir-8112, mmu-mir-8114, mmu-mir-8120, mmu-mir-9-2, mmu-mir-92a-1, mmu-mir-9718, mmu-mir-9769, mmu-mir-9b-1, mmu-mir-9b-2, mmu-mir-9b-3

Level 2: binding at a promoter supported by high-throughput data (337):
mmu-mir-1199, mmu-mir-3473d, mmu-mir-6409, mmu-mir-31, mmu-mir-320, mmu-mir-1249, mmu-mir-7018, mmu-mir-1938, mmu-mir-1948, mmu-mir-7028, mmu-mir-130a, mmu-mir-211, mmu-mir-1960, mmu-mir-704, mmu-mir-5122, mmu-mir-3473g, mmu-mir-6984, mmu-mir-338, mmu-mir-879, mmu-mir-1956, mmu-mir-592, mmu-mir-6970, mmu-mir-5128, mmu-mir-551b, mmu-mir-1192,
mmu-mir-7023, mmu-mir-6962, mmu-mir-501, mmu-mir-6905, mmu-mir-24-1, mmu-mir-500, mmu-mir-5101, mmu-mir-7020, mmu-mir-7050, mmu-mir-421, mmu-mir-5619, mmu-mir-7071, mmu-mir-6967-2, mmu-mir-721, mmu-mir-6985, mmu-let-7g, mmu-mir-717, mmu-mir-6336, mmu-mir-708, mmu-mir-101a, mmu-mir-7064, mmu-mir-155, mmu-mir-486b, mmu-mir-375, mmu-mir-7024,
mmu-mir-6917, mmu-mir-151, mmu-mir-3112, mmu-mir-598, mmu-mir-6967-1, mmu-mir-5134, mmu-mir-8098, mmu-mir-7081, mmu-mir-697, mmu-mir-7116, mmu-mir-6897, mmu-mir-7057, mmu-mir-7074, mmu-mir-181d, mmu-mir-5100, mmu-mir-1224, mmu-mir-20b, mmu-mir-1291, mmu-mir-3078, mmu-mir-877, mmu-mir-3535, mmu-mir-135a-1, mmu-mir-1962, mmu-mir-7032, mmu-mir-7665,
mmu-mir-5710, mmu-mir-8092, mmu-mir-18b, mmu-mir-702, mmu-mir-1894, mmu-mir-6384, mmu-mir-3099, mmu-mir-1839, mmu-mir-664, mmu-mir-6394, mmu-mir-378a, mmu-mir-363, mmu-mir-5121, mmu-mir-6964, mmu-mir-452, mmu-mir-1942, mmu-mir-677, mmu-mir-7243, mmu-mir-3473e, mmu-mir-6966, mmu-let-7b, mmu-mir-7238, mmu-mir-93, mmu-mir-3095, mmu-mir-1982,
mmu-mir-7069, mmu-mir-7119, mmu-mir-6918, mmu-mir-188, mmu-mir-681, mmu-mir-181c, mmu-mir-6961, mmu-mir-671, mmu-mir-6979, mmu-mir-686, mmu-mir-1892, mmu-mir-7659, mmu-mir-7070, mmu-mir-101b, mmu-mir-6954, mmu-mir-186, mmu-mir-6516, mmu-mir-132, mmu-mir-6947, mmu-mir-678, mmu-mir-1958, mmu-mir-6391, mmu-mir-3094, mmu-mir-3569, mmu-mir-3108,
mmu-mir-203, mmu-mir-1903, mmu-mir-124-1, mmu-mir-3109, mmu-mir-1191a, mmu-mir-5622, mmu-mir-532, mmu-mir-3075, mmu-mir-425, mmu-mir-5625, mmu-mir-7073, mmu-mir-224, mmu-mir-8104, mmu-mir-7084, mmu-mir-6960, mmu-mir-490, mmu-mir-692-1, mmu-mir-6371, mmu-mir-6399, mmu-mir-8102, mmu-mir-449c, mmu-mir-5116, mmu-mir-8097, mmu-mir-653, mmu-mir-1951,
mmu-mir-1895, mmu-mir-212, mmu-mir-7037, mmu-mir-5130, mmu-mir-7661, mmu-mir-7066, mmu-mir-193b, mmu-mir-3572, mmu-mir-10b, mmu-mir-365-1, mmu-mir-7118, mmu-mir-719, mmu-mir-7219, mmu-mir-6906, mmu-mir-1954, mmu-mir-2137, mmu-mir-5616, mmu-mir-761, mmu-mir-191, mmu-mir-219b, mmu-mir-7082, mmu-mir-6538, mmu-mir-1247, mmu-mir-7016, mmu-mir-6359,
mmu-mir-7667, mmu-mir-7067, mmu-mir-1967, mmu-mir-3064, mmu-mir-6541, mmu-mir-6951, mmu-mir-5624, mmu-mir-7092, mmu-mir-6939, mmu-mir-6946, mmu-mir-9768, mmu-mir-6392, mmu-mir-1843a, mmu-mir-331, mmu-mir-346, mmu-mir-698, mmu-mir-1957a, mmu-mir-7058, mmu-mir-449a, mmu-let-7f-2, mmu-mir-3967, mmu-mir-7009, mmu-mir-8106, mmu-mir-873a, mmu-mir-693,
mmu-mir-7675, mmu-mir-3093, mmu-mir-7001, mmu-mir-147, mmu-mir-6958, mmu-mir-7225, mmu-mir-6907, mmu-mir-6901, mmu-mir-7002, mmu-mir-103-1, mmu-mir-7646, mmu-mir-25, mmu-mir-6405, mmu-mir-345, mmu-mir-200c, mmu-mir-26a-1, mmu-mir-92a-2, mmu-mir-7235, mmu-mir-6919, mmu-mir-6938, mmu-mir-489, mmu-mir-139, mmu-mir-691, mmu-mir-6910, mmu-mir-449b,
mmu-mir-6902, mmu-mir-106a, mmu-mir-374b, mmu-mir-7068, mmu-mir-6908, mmu-mir-6950, mmu-mir-106b, mmu-mir-28c, mmu-mir-1950, mmu-mir-3066, mmu-mir-7a-1, mmu-let-7c-2, mmu-mir-33, mmu-mir-6968, mmu-mir-19b-2, mmu-mir-5131, mmu-mir-876, mmu-mir-124-3, mmu-mir-574, mmu-mir-3113, mmu-mir-7670, mmu-mir-6932, mmu-mir-7663, mmu-mir-6400, mmu-mir-3068,
mmu-mir-7063, mmu-mir-423, mmu-mir-129-1, mmu-mir-3102, mmu-mir-466q, mmu-mir-7017, mmu-mir-135b, mmu-mir-8115, mmu-mir-6942, mmu-mir-8095, mmu-mir-7083, mmu-mir-3474, mmu-mir-6345, mmu-mir-6992, mmu-mir-3106, mmu-mir-8116, mmu-mir-1893, mmu-mir-694, mmu-mir-5621, mmu-mir-207, mmu-mir-763, mmu-mir-7044, mmu-mir-193a, mmu-mir-1668, mmu-mir-8100,
mmu-mir-1929, mmu-mir-3091, mmu-mir-6948, mmu-mir-6403, mmu-mir-7682, mmu-mir-6974, mmu-mir-7013, mmu-mir-362, mmu-mir-6912, mmu-mir-7030, mmu-mir-6986, mmu-mir-1190, mmu-mir-23b, mmu-mir-7677, mmu-mir-3473f, mmu-mir-6988, mmu-mir-3076, mmu-mir-8093, mmu-mir-5709, mmu-mir-7653, mmu-mir-6965, mmu-mir-7674, mmu-mir-3069, mmu-mir-340, mmu-mir-339,
mmu-mir-874, mmu-mir-3472, mmu-mir-1927, mmu-mir-3101, mmu-mir-98, mmu-mir-219a-2, mmu-mir-6940, mmu-mir-21b, mmu-mir-3098, mmu-mir-7056, mmu-mir-6904, mmu-mir-27b, mmu-mir-149, mmu-mir-3971, mmu-mir-6963, mmu-mir-7115, mmu-mir-9-3, mmu-mir-5046, mmu-mir-3082, mmu-mir-141, mmu-mir-5120, mmu-mir-7650, mmu-mir-6971, mmu-mir-7080, mmu-mir-7053,
mmu-mir-6998, mmu-mir-6973b, mmu-mir-3473a, mmu-mir-7231, mmu-mir-1843b, mmu-mir-7117, mmu-mir-6909, mmu-mir-218-2, mmu-mir-3081, mmu-mir-148b, mmu-mir-9-1, mmu-mir-8118

Transcription factor: Eed (embryonic ectoderm development)
